Organism: Homo sapiens
Source: Rat Genome Database Pathway Ontology annotations
Evidence codes: TAS traceable author statement

Genes annotated directly (5):
- LEP (leptin): TAS PMID:15703762
- LEPR (leptin receptor): TAS PMID:15703762
- MC4R (melanocortin 4 receptor): TAS PMID:15189116
- PCSK1 (proprotein convertase subtilisin/kexin type 1): TAS PMID:11874690
- POMC (proopiomelanocortin): TAS PMID:11874690

Further genes annotated to more specific terms (7):
AGRP, FH, INS, INSR, SDC1, SDHB, SDHD

Pathway: altered energy homeostasis pathway
Those pathways of energy homeostasis that deviate from what their normal course should be. Obesity in particular has been associated with disturbances in the control of energy balance.
Identifier: PW:0000359
Parent terms: is a energy homeostasis pathway; is a altered homeostasis pathway
Child terms with annotated genes: altered leptin system pathway (3); altered melanocortin system pathway (5); altered insulin signaling pathway (2); altered citric acid cycle pathway (3)
